Organism: Homo sapiens
Source: Enrichr library BioPlex 2017
Set type: proteins that physically interact with the named protein or belong to its complex
Resource: http://bioplex.hms.harvard.edu/

Genes (31):
AGGF1, CCT2, CCT3, CCT6A, CCT6B, CCT7, CEP164, DET1, ETV1, ETV5, FAM120B, FOS, FOSL2, JPH1, JUN, JUNB, KHDRBS2, NFIL3, PPP2CA, PPP2R2D, SEPSECS, SPOP, STK40, TAX1BP1, TINAG,
TRIB1, TRIB2, TRIB3, TSKS, ZNF263, ZNF397

Gene list: RFWD2
